GO term: cellular response to fatty acid
Species: Bos taurus
Database: Gene Ontology annotations
Description: Any process that results in a change in state or activity of a cell (in terms of movement, secretion, enzyme production, gene expression, etc.) as a result of a fatty acid stimulus.
Identifier: GO:0071398
Parent terms: is a response to fatty acid; is a cellular response to lipid; is a cellular response to oxygen-containing compound
Child terms with annotated genes: cellular response to oleic acid (1); cellular response to arachidonate (2); cellular response to ionomycin (1)
Aspect: biological process
Evidence codes: IEA electronic annotation; ISS sequence or structural similarity

Genes annotated directly (1):
- UCP1 (uncoupling protein 1): involved in, IEA; ISS

Genes annotated directly: involved in, IEA (5):
- PID1 (phosphotyrosine interaction domain containing 1)
- NR1H4 (nuclear receptor subfamily 1 group H member 4)
- LDLR (low density lipoprotein receptor)
- OR51E2 (olfactory receptor family 51 subfamily E member 2)
- KCNK4 (potassium two pore domain channel subfamily K member 4)

Further genes annotated to more specific terms (3):
- DGAT2 (diacylglycerol O-acyltransferase 2)
- KCNK10 (potassium two pore domain channel subfamily K member 10)
- ZC3H12A (zinc finger CCCH-type containing 12A)
